# MYC (part 2 of 4)

Organism: Homo sapiens
Source: Harmonizome dataset ENCODE Transcription Factor Targets
Set type: transcription factor
Association: target gene-transcription factor associations by binding of transcription factor near transcription start site of gene
Measurement: transcription factor DNA-binding by ChIP-seq

v-myc avian myelocytomatosis viral oncogene homolog. The protein encoded by this gene is a multifunctional, nuclear phosphoprotein that plays a role in cell cycle progression, apoptosis and cellular transformation. It functions as a transcription factor that regulates transcription of specific target genes. Mutations, overexpression, rearrangement and translocation of this gene have been associated with a variety of hematopoietic tumors, leukemias and lymphomas, including Burkitt lymphoma. There is evidence to show that alternative translation initiations from an upstream, in-frame non-AUG (CUG) and a downstream AUG start site result in the production of two isoforms with distinct N-termini. The synthesis of non-AUG initiated protein is suppressed in Burkitt's lymphomas, suggesting its importance in the normal function of this gene. [provided by RefSeq, Jul 2008] (NCBI Entrez Gene Database, 4609)

Genes, continued:
AOX1, C9orf40, CYP27A1, CDKN2A, LOC389247, LOC100288069, MOV10L1, FARSA, CALML5, JPH1, MANF, DOLK, CEP350, LENG8, MORC1, LDHAL6A, ANTXR2, GUSB, AIFM2, ABCF2, CRNDE, NDC80, MIR4733, ITGA9, CLMN,
CLDN19, EGFR, CACNA1C, LONRF2, MIR5100, ADAM17, EXOSC5, NAA38, BCL11A, GOLPH3, BIK, EIF2AK3, MEMO1, GADD45A, HAPLN4, LRRC75A, MAPDA, LRP5, METTL21A, LACTB2, LRRC1, COX6B1, GFI1, NBPF11, FAM171B,
MIR570, ACSL6, CTIF, CHPT1, DSC2, GK5, FBXO43, LOC339593, ASB2, LINC02860, KRT78, MIR3944, GINS1, MSRB1, CHADL, IVD, GLIPR1, CSNK1A1, HJURP, DMRTC1B, CTSK, HAPLN3, INA, HOMER2, DHPS,
MYLIP, NBEAL2, MBOAT2, NPEPL1, HS3ST3A1, HTT-AS, CROCC, LOC100630923, LINC02817, GDA, CDON, BGLAP, LCE3A, CD300LG, NELFE, LARS2, MIER2, NDOR1, LOC115110, LEKR1, AMZ1, AP4M1, CFAP20DC, MYO9A, GALP,
FNDC3A, AGBL4, NKAIN2, LRRC42, PAX6-AS1, GSTA2, IFITM1, EIF6, HS6ST1, LY75-CD302, ALDH5A1, MIR190B, GLIS1, MIR2861, AIFM3, HEXIM1, MCOLN3, FXR2, GTF2H2, HSPH1, CYP4Z1, ADGRE5, LINC03033, KRT40, KDM4A,
CD70, DDOST, DYDC2, ANGEL2, ASTE1, CADM4, LEMD3, MROH2B, GPX7, HARBI1, LIF, HAO1, MIR365A, DNAJC7, IRS1, MED8, ERCC5, CCDC144BP, CSF1R, MAN1A2, MKRN3, HSD17B2, CUL5, MEAF6, C19orf73,
HFM1, MCM4, H3C3, FAM3C, COL16A1, DRC3, DORIP1, HNRNPUL2, COA4, HMGCL, MAGEA9B, BAG1, CST3, MIR933, MAP4K2, BCAS2, NOMO1, TESMIN, MPHOSPH10, CC2D2B, CNN3, HNRNPA1L2, MIR4645, MCM7, EWSR1,
DNAJA1, NPTX2, CA7, C8orf33, MIR1238, LY6E, DUS3L, CCDC134, NCAPG, BANF1, H2BC1, FCRLA, AP4E1, CTF1, LOC643339, HSPB8, FGG, GK, CNIH4, KAT8, GFM1, MLST8, HTRA3, NSG2, ATP11AUN,
ENTPD3-AS1, CRB2, CRAT, EPHA5, ATG2B, MIR1292, MEFV, CBX7, ITGAE, KLHL27, COL4A6, BCOR, FCGRT, NMT1, KLK4, MKRN9P, LINC00261, GMPPA, FAAP100, MORN3, CIB2, LOC283194, BIRC5, IZUMO4, INAFM1,
BST1, NR3C1, ATP8A2, LTBP1, ITGA2, CIAO2A, GPX6, NEURL1, GPR6, CSF3, CYYR1, FGF5, HDGFL3, ANKLE1, AVPI1, EGR4, CRYBG2, GULP1, LINC02908, CLCN4, AGAP1, NBR2, LENG9, ABCC5, ADSL,
HACE1, MYH13, CEP112, CACNA1E, GOLGA2, CDKN2A-AS1, CCZ1, ILRUN, PSME3IP1, LRRN2, ATOSA, ADAMTS18, HTR7, NEB, ENO4, CYB5R1, G0S2, BIVM, NTF3, MIR4321, LRRC4B, EOLA2, LOC728084, IL1RN, HP,
MPPED2, ARHGEF25, NDUFAF6, CLASP1, ESPL1, KIF26B, DNAJB5, MMP17, DNAJC19, NMNAT1, EPDR1, MMACHC, ADH6, MYOM1, MIR139, EPHB6, C14orf180, MTRNR2L2, ACTRT3, MIR2116, DNAJC8, MIR658, AASDH, MPHOSPH8, MRNIP,
FGF6, DNAJC27, CD300LF, BOLA2B, ABCA5, ACBD5, MMD, MTERF3, KCNJ4, COL6A4P1, BTN3A2, GON7, LONP1, MMP11, MLF1, COL6A2, COXFA4, CDHR5, ARMH1, FAM167A, CCDC144NL, CHMP4A, IL13, C19orf12, DDX24,
LRRC8C-DT, KIF27, MYO1A, BCAR1, MIR369, MIR4420, CGB1, LRRC20, MXD4, BARHL1, MLEC, CHCHD5, NUDCD2, MIR138-2, CD248, MRGPRX4, COLQ, F2RL1, LSM10, CBR1, GSTA3, NDUFB10, MIR4434, H2BC7, FSIP2,
DNM2, NPC2, FCRL5, CCND1, FSTL3, ANO3, HYLS1, APRT, ITPKC, NUDC, HOXC10, FANCA, BARHL2, FLOT2, MUC20, ADRA2B, MIR3714, LOC256880, MMP23A, NSMAF, IL36R, SANBR, AKR7L, MIR206, GORASP2,
ARID3B, LOC151475, FAM241B, KCTD8, MIR9-2HG, MKRN1, AMER1, DDX39A, NAA10, CNOT7, RTL8C, BCL2A1, NIN, NBR1, HMOX2, CRYAA, ABT1, KLHL18, MVD, CASP7, CLEC9A, MCEE, FZD9, FBXL3, CRISP3,
CDC14A, IL2RA, FRG1, MTURN, KCTD5, ADIG, ICOSLG, MEIS3P1, LATS1, C1orf159, CARINH, CLDN9, LOC286190, MARVELD2, CTNNAL1, AHI1, HIF1A-AS2, GHSR, GPR87, ACP1, DBX1, MLYCD, MAP2K7, ADAMTSL5, LYSMD1,
DESI2, CNTFR, MXRA5, MIR4707, DZIP1, CD2AP, EIF3D, CCSAP, NDUFB8, GJD2, LINC00482, KRT32, MGST3, KIF18A, ANXA9, ATP8A1, MCMDC2, PABIR3, ABCA17P, JOSD1, MIR4435-2, MIR190A, LOC100499194, GAS7, CHCHD10,
IKBIP, FBXO6, C20orf96, KLHL36, MECR, MRPL36, NPY1R, CLCN5, ADGRD2, IL36B, ECPAS, ADCY1, NPR1, MEGF11, PLPPR4, MAP3K5, KCTD9, ALKAL2, EHHADH, MIR3199-1, BACE1, FAM20C, BORCS8-MEF2B, GTPBP8, MIS18A,
ANKRD1, ATP5MF, CCT6B, BMERB1, ITGB7, CPN2, DRD1, BORCS7-ASMT, FAM86B2, HAX1, ITPA, MARF1, KRTAP10-12, MIR22HG, GUK1, AVEN, RRM2, MAGEA11, JMJD7, ABCG8, MIR222, ATL3, CCR10, KPTN, LDOC1,
LTF, CERS2, MIR186, KRT13, MCF2, DCAF12L2, BIN2, MLLT10, MIR3605, MIR3614, MIR181C, CCDC163, FIZ1, MRPS7, FBXL9P, MFAP3, NSDHL, GLUL, CEBPA, KSR1, CDADC1, CDH24, HTR1E, GPR160, FCMR,
IAH1, LGR6, LGI3, C4orf46, ESX1, LOC100287834, AGT, BCKDK, UQCC6, RETREG2, FMN1, CDK11B, HDHD2, MIR124-3, AKR7A3, MN1, LZTR1, HTN3, EPB41L2, CNTNAP1, EPS15L1, FBLL1, MIR155, MIR3177, MIR4706,
MIR7-3HG, MYL4, HYAL1, ANKDD1A, GSS, LOC400927, CSNK2A3, ERRFI1, MOGAT1, CYP17A1, MIR4427, DCHS1, GSX2, LOC728613, MIR641, APOA2, ABHD14A, NOXRED1, BHLHE41, C19orf44, CUL1, MUC1, DNAJB1, IL20RB, LPAR6,
MIEN1, ABHD11, DRAM1, MELTF, LSM6, CDIN1, MAP3K7CL, C5orf24, LTB4R, LOC100507373, NKX1-2, GOSR2, ATP8B1, CALHM6, COX7C, DPH2, MAGEA1, C1orf56, HMOX1, ABI3BP, DRD3, DNAJC5B, COMMD9, CCNE1, ABCG1,
FAM110D, MIR598, CASC2, FDXR, ATP5MF-PTCD1, H3C7, EOMES, COL4A3, DEPP1, MPND, BMP10, ANKRD12, ACE, ANKRD34A, AVIL, LRRC46, CLLU1, DGKD, CHMP4B, ERP29, MON1B, CTC1, COL12A1, NET1, LINGO1,
IL18RAP, GAS2L2, GTF2H2C, C1orf115, MZT2A, AQP3, LRRC75B, C1orf50, FAM226A, CPEB4, CHRNB2, NEDD9, PLAAT2, EIF3B, GCC1, FTX, MACROH2A2, LTBP2, NRG1, ACADL, C12orf60, KCNIP4, GAB3, ACOXL, CDH15,
MSMO1, MAP3K4, CHMP6, KLF13, CCR2, CES4A, MIR211, KLHL33, FAM178B, INTS11, FAM171A1, MBOAT4, MIR299, ARHGEF26, AICDA, MSL2, NALCN, GALNT10, COX6A2, METTL2A, CARD8-AS1, AQP10, FNTA, CTH, CLSTN2,
LOC100289230, ANKZF1, CCDC38, FBXO30, MIR4703, IL1R1, LOC391322, MIR3960, CYP3A4, CCDC183, CREBL2, DHH, IGSF9B, MFSD8, DYRK1A, MIR4738, MIR16-2, C2orf68, GFRA4, C1orf116, ANTXR1, GSTA4, NOS2, L1TD1, FYB2,
FCAR, MELK, CRIP3, IL15RA, DNAL4, KMT2A, LRRC2, DNAH17, FADS2, NOL4L, ENDOD1, ARID1B, LYPD6B, ADAMTS2, ANKS6, DOCK2, CCT2, GRK2, KAZALD1, HYAL3, BEST1, KLRG2, MED7, FRMD6-AS1, HHIP,
DNAJA3, NALF2, NID1, IP6K1, GFRA3, MTARC1, HSF1, ANGPTL6, LOC100270804, LOC148696, MTCH2, LOC100507250, LCAT, ADM5, MIR451A, DEPDC1, KRTAP4-8, LY6H, CARD16, AQP1, ITFG2, NHLRC2, FOXF2, MEGF9, MIR3939,
ADGRF5, BICD1, CEP76, CFHR1, MIOS, CA9, NLGN2, LOC100128993, FAM161B, H4C9, GALNT5, XTBD1, CCDC82, MEOX1, ECH1, GLIPR1L1, BLTP1, IFITM5, AGXT2, FEN1, NAGA, MIR4788, EMC3, HCRTR1, LINC00293,
LYPD6, LOC285074, GJB7, NLRC3, NRBP1, LOC100128164, IFT25, NR1D1, ARTN, CCDC152, MCUR1, MIR4429, TASOR2, MAP3K1, BCL9L, MIR4499, B4GALT3, ADCY5, AZIN2, B3GNT6, EPPIN-WFDC6, NHLRC4, CDS1, CD47, MIA3,
HEG1, C7orf25, KLC1, CORO1B, KCNH1, MIR100HG, IHO1, KANSL1, MIR4489, MAEL, LGALS13, KCTD16, CTPS1, CD226, HPS4, BACH2, MIR411, LRFN3, MINDY1, LOC401324, AMPD3, LOC441204, CCDC88A, GRIN2A, DEFB4A,
LINC00102, MAGI1, CAMP, LAMP3, IRF8, DEFB132, NEK10, CFAP20, AKIRIN2, DHRS13, APLP1, MIR4279, MIR4732, C9orf78, MIR3622B, MAGT1, MYO1G, DNALI1, LOC100288181, CBS, ELMOD3, BACE2, ELOVL2, NTRK1, MIR4422,
GPC4, ATP6AP1, MORF4L2, ANXA5, LMBRD1, ACOT13, CGREF1, MIR302B, FLJ37035, MAPRE3, DNAJC14, ABCA1, EEA1, GREB1L, MIR324, H2AC2P, MIR623, GCHFR, MIR1275, KXD1, MYNN, MPV17L, CYP4V2, LOC100130264, CCL16,
NOTCH2, LOC613038, NDUFB6, ITGB5, NME3, TSLIG2, MEX3D, MBD2, ABHD17B, ANKRD30BL, NOP10, DNAL1, NAGPA, GPSM3, MBD4, CERS1, KCNMA1, CAMK2B, C14orf93, HTR6, EFR3B, FUCA2, F10, IQCF1, LARP1,
MARCHF6, SMIM26, H2BC17, CCSER2, ATP8B2, DENR, GPR63, MIR7-1, ALKBH4, MLF2, MKS1, ENPP2, BEND6, SAMTOR, NECAP1, COQ3, DEMA1, MIR129-1, LINC00523, NCAM2, GSDMA, KCNH8, IL17RB, CWH43, DOCK3,
FAM234A, KCNA2, IMMT, KDM8, ABCA3, CHST8, HEBP2, LCORL, LRRC52, MAP3K7, CCNJL, CCNT2, FCGR1A, MIR1915, GLI1, ARG2, GPS2, MRE11, DHX40, DNTTIP2, ADGRB2, MIR4765, FGFBP2, MYOF, ATP2B3,
LOC100130705, DOK2, MEF2D, FOXH1, CFAP299, GMFB, CDK2, MIR548AA2, ENTPD3, KRTAP10-6, FLT3, DNAAF11, EXTL1, NFIL3, HEATR5B, GRAMD1A, HCN3, CASTOR3P, ME3, CYTIP, ANKRD22, CCDC57, LIN7B, MIR20B, GNG4,
KCNA3, ALOXE3, KRT16, LOC729506, ANKRD65, N4BP2L1, FAIM, MIR583, FASTKD1, LOC100287042, MIR1252, LYPLA2, CHMP2B, KDM5A, FAM224A, CGB8, FCF1, IRF9, CCDC42, IL40, CAB39, MOGAT2, ABCC1, CD74, MTIF2,
DDX20, DUS4L, LOC392232, HP1BP3, MC1R, INTS12, MIR3187, A2M, DDX39B, FOXQ1, NME2, MARK3, CPSF6, COL4A1, H2BC10, ENHO, APOOL, MAP4K1, CTR9, ELP4, C10orf62, GBA1, CNTN4, DUSP22, NR2F6,
CCER1, CDKN1A, C16orf54, GNL3L, ATXN7L3B, ANAPC2, ADORA1, A2ML1, GPRIN2, IRF5, NUDT13, FAAP24, CELA2B, KLHL8, LRP2, CIMIP6, SELENOH, MPI, MGAT4B, MIR9-3, ALDH6A1, MIR1287, LGALS14, LOC100288748, DHRS7B,
ARIH1, ADAM12, NPHP1, COL1A1, ASF1A, INPP4B, LOC100129520, H3C11, LPA, MIR4793, LHX3, INSYN2B, HCFC1, GCKR, GGH, GTF2IRD2, GLIS3, LOC389765, TEDC1, CHEK1, MIR27B, CCNK, ICAM5, EPB41L5, CFLAR,
PJVK, HOGA1, SHISAL2A, ADAMTS9, MRPS28, CCDC149, ASB5, FAHD2A, CDC14B, IMMP1L, LUC7L2, ADSS2, ARFGAP1, MBOAT1, CKMT1A, ECI1, CNTN1, CDC7, MCF2L, ZNG1E, ATG101, STEEP1, CMTR1, HOMEZ, AFF4,
MIR542, DLX5, NRDE2, AS3MT, VSIR, HS1BP3, CAMK2D, FAHD1, BNC1, CRISPLD2, KLHL1, DYRK1B, GIPR, MAP4K5, MIR548F5, CMC2, HYAL4, MIR4757, LMNTD1, MIR146B, KANK1, MAGEB3, ANKEF1, GSKIP, CRTC2,
CCL24, MAZ, NOP56, BRD7P3, ARHGAP15, NAIF1, CDC26, KRT14, IL12RB2, BEND4, ALLC, KRTAP12-1, NRON, CEP170B, HOXB6, KIAA0232, CNTD1, LOC100507377, MIR4748, LUZP1, ANKRA2, CDKN2B-AS1, MIR4659B, RUSF1, CXCL6,
KRTAP4-1, DEUP1, HTT, CNPY3, LOC100289511, MGMT, ASAP2, MIR4257, KAT2B, ERLEC1, AP2A1, DUSP4, HDDC2, KRTAP5-10, GSG1, AP3S1, JAGN1, NPRL3, ELOVL5, JMJD8, HSD11B2, CTSD, LOC100132111, CEACAM8, NIBAN2,
B3GNT2, ASGR1, MIR3925, CALU, RMP64, ANKRD13C-DT, MIR106A, DTL, MGAT5B, GRIK4, NSMCE3, NRIP2, ATG2A, ADGRG3, LOC643770, MPHOSPH6, MS4A6E, MTNR1A, IGF1R, EML3, HSH2D, APOC2, MAMDC2, KRTAP9-1, DUS1L,
CASTOR2, LRAT, FBXO46, NCF1, MPC2, DYNLT1, BMPR1B, METTL18, SACK1E, CCDC112, FAM184A, COL13A1, ABRACL, AK2, APOBEC3F, BBS5, FZD5, MSL3B, NIPA1, ARPIN-AP3S2, ACOT4, GTPBP1, GAS1, CCNL2, NSUN4,
MUC2, KLHL22, CD300LD-AS1, C9orf163, C14orf39, MATCAP1, CPNE3, ERVK13-1, FAM201A, H2BC18, MYLK4, NDUFA7, ARHGEF10, DOK5, EHMT1, POFUT3, HNRNPCL1, DNAJC17, FAM223A, ARF6, MTARC2, ABAT, ODR4, ANKRD45, CLDN11,
BMPER, HYMAI, CXorf66, APLNR, CA2, CNST, KCTD2, HM13, DENND1C, MT1A, GINS4, ARHGAP11B, LOC652276, MIR17, SIRAL1, IL10RB, GLT8D1, NEUROD1, HPRT1, GEN1, GALNS, HUS1, NARF, HOOK3, CYP2G1P,
HNRNPH2, ANKK1, KLHDC9, C1RL, MAEA, LEMD1, ETV6, GSR, DDX1, HOXC11, MAD2L1BP, GPN3, CFAP184, BAZ2B, LINC00051, CYTOR, LYRM2, MACC1, MOSPD1, C1orf198, GRIK1, CEP95, CRYL1, H2AC14, NCAM1,
MYL12A, NR6A1, LINC00240, MIR3975, FRMD4B, KIRREL2, DEFA10P, LOC100130331, LOC644145, GMDS, MIR3688-1, CFAP61, MRPS10, H2BC6, ACTR1A, KCNK17, ACSL5, NCDN, ENPP5, BTN1A1, MIR200C, CST5, HAUS8, GSTA7P, LRG1,
FBRS, DXO, DRC7, LOC100130357, MIR662, KPNA4, BTRC, CYP4F22, HAUS2, FZD7, MAP9, GFOD2, LOC100128361, MEIS3, CORO6, MIR486-1, IQGAP2, MIR99AHG, BCLAF1, NOP14-AS1, LOC339529, BPI, CCDC120, ACKR1, C17orf100,
CDHR1, MAPK6, ALG5, HHAT, CD80, CTSH, AAGAB, KHK, FBXL17, ELAVL2, MAPKAPK5-AS1, DPYSL5, NKIRAS1, EPS8L2, GPHRB, MAPK13, FECH, COPS3, FBXO47, KCNH2, MIR4644, CFAP96, MUL1, INCENP, LY6K,
MAP1LC3B2, LONRF1, CAMKMT, SMIM45, MAOA, NDUFAF3, KCNE2, LCN8, CDKL3, CYB5D1, KIAA1958, ATP6V0E2, FAU, MIR30C1, EPPIN, CST6, MIR548AC, FAM114A2, DR1, HOXD12, CTAG1A, C17orf107, DSG2, GADD45B, WDR97,
CDC20B, ACAD9, METTL22, HTR2A, LINC00475, C18orf63, NCR3LG1, LOC729966, MYL10, KLHL9, KATNIP, ARID4B, CMAHP, HPN, JAZF1-AS1, LRP6, LOC100288974, AEBP2, MPG, ATP6V0B, ARAP3, MYPN, KDELR2, MIR423, HOXA4,
ATP5PO, CYB5A, FHIP1A, NSUN5P1, CDKN2C, POFUT4, GPR19, BUB1, CUZD1, FTSJ3, INPP5J, MIR548J, MED25, MIR205, BBC3, NANS, GPI, GALNT7, MAB21L1, JAG2, GPRC5A, GDF10, LYNX1, DHRS1, CPSF2,
CERS6, MICAL2, CIT, EGFEM1P, GSK3A, AATF, NCKAP5, AGAP11, LOC285847, CGAS, ASIC2, CD164L2, CYBB, KCNT2, CAPS, ELOVL7, RUMY1, ANKRD17, BSCL2, DMBX1, DMBT1, FBXO24, CLVS2, LIN7A, FBXO48,
SNHG29, METTL8, C3orf62, MIR7-3, CNNM4, LOC100289361, ARHGEF10L, GRIA2, ENTPD6, ARRDC5, KIRREL1, ERI2, RTL8B, CPNE6, ACTL6A, NDUFS3, AP1B1P1, COQ6, LOC390705, CLEC7A, CCT8, ATP13A1, MOSPD3, MYO18A, ACBD4,
CPT2, KCTD20, DYNC1I2, NADK, HSBP1L1, GDI1, GBA2, MORC4, LINC00486, HAS3, GYS1, DDX19A, APBB2, MIR15B, MCM3AP, INO80, DACH1, MIR1469, ENPP1, NOTCH3, FN1, FIGNL1, APBA3, ARMCX2, CWF19L2,
GLMP, LOC100131347, CIAO2B, CRPPA, COL6A5, DHX58, CYP4X1, IL11RA, MIR515-2, LOC730102, MBTPS2, FAHD2B, IRX2-DT, CD300C, NOA1, CD163, MSANTD3, KLF4, GAL, GGNBP2, CEACAM4, CAST, MIR589, CCDC126, ATP6V1A,
IMPA2, ISOC1, GABRB1, NFS1, DHX29, IMPA1, MLH3, BRD3, LOC728743, DYNC1I1, EXOSC10, C6orf118, IQCF4P, C8orf76, FAM110B, EPOR, LIPC, LCE1B, ATG10, TOGARAM1, JMJD6, LAG3, ENDOV, AURKA, CDK16,
HLA-G, LOC554206, MICU3, GIMAP5, PIMREG, INIP, MAP4K4, FAM216A, MYB, AASS, GRK1, LOC100507346, LIPN, MGC27382, BBS7, ATF4, KYNU, LRP3, CD209, GUCY1B1, JAZF1, CYP26B1, EVPLL, GMEB2, ALAS2,
AP1S1, GOT2, CLIP3, LHFPL3, CDC6, ACOD1, MCRIP2, FUOM, YJU2B, ATRN, GRHL3, FOXD2, CSRNP2, IGF2BP2, ARF1, MIR3689E, COL2A1, ANKRD49, DYNLL1, FGFR4, ADAMTS20, DHX30, MYH9, CEL, MFSD2B,
MDGA2, MIR3912, CFL2, LOC145783, FKBP11, ANO8, LACC1, GINS2, NOP9, CEBPE, LOC148413, LOC400548, ANAPC13, ABCB4, DEFB123, MTMR2, CLNS1A, BRD4, LSM14A, LINC01555, ITGA5, IL13RA1, LMF2, FAM162B, MED30,
MALAT1, CAPG, MIR4301, ARHGEF15, EPB41L4B, KRTAP1-1, C10orf90, NINJ2, LBR, IQCK, FRMPD4, DPF1, MAS1, ANAPC5, LOC100288842, ALPK1, LINC00696, DHX35, LOC440173, ARHGAP30, CSNK2B, LRRC34, LOC100130950, CTDSP2, CSF2,
PGCKA1, MGC45800, MMP21, CYTL1, ADAMTS10, CUEDC1, MDH1, ANGPTL4, BCAP31, MIR194-1, LOC100506746, CEP68, CDK4, IGF2BP2-AS1, DSCAML1, GPR162, CSRP1, CCNA2, LOC151484, ITPR2, ADM, ESR1, ADM2, IKZF1, BTN2A2,
AGBL1, MT1DP, ATP6AP2, MOGS, ARRDC1-AS1, LOC100335030, AKT3, MLLT11, FOXG1, LSG1, MIR3122, LINC02870, MIR1305, MRPS27, NFU1, MAMDC4, BTAF1, NTRK3, LCN10, LRRC26, DOCK10, ACSM4, FBXO31, KLHL7, ASPH,
NAT14, GNAO1-AS1, CYB5R5, EHMT2, HS3ST2, MTMR7, CLDND1, KIFC2, FBXO4, HBB, MARS1, ARHGAP1, NFATC2, CERS5, ICE1, LOC283922, CCT5, MIR4266, HTR1D, AJUBA, LOC286359, KCTD17, EID2, CLIP1, IREB2,
MFHAS1, EAF2, DBI, ARL10, LYST, MIR138-1, GMCL1, CMPK2, NPSR1, HS6ST3, DCP1B, ERVMER34-1, MVP, GCDH, MIR4721, GALNT11, MAP2K6, EVPL, ARMCX4, ANTXRL, HSBP1, GRID1, LOC100288846, LINC02693, MGAT1,
CES2, ACACA, GGT7, BATF2, ADRA1A, LOC100507194, MAF1, AKT1S1, FYB1, MIR3134, ANKRD20A4P, C1QL1, LOC440700, FBXO40, CCL2, CRELD2, LYSMD4, ADAM23, LOC145837, NAALADL1, CCL14, MFN2, ATRAID, MRPL15, MARCKSL1,
FAM47C, MROH1, HOXC6, ACTR3B, NDRG1, MIR3200, FSD2, LOC339874, CIDEA, COBL, C6orf132, CGGBP1, CALCOCO1, IMPACT, KLHL26, MIR1226, GTF2E2, NEURL4, MIR2117, EMILIN2, B3GAT3, MIR4787, MIR638, MIRLET7A2, ANGPTL2,
NPRL2, MIR26B, DUSP12, DERL3, EIF2AK4, ECHDC3, GLOD5, LOC100289656, ENGASE, L3MBTL3, IL2RB, ME1, CHST13, SHFL, ADNP, CABLES1, MIR934, CIPC, IGF1, IL23A, DBX2, ARHGDIG, KSR2, EPHA2, MIR572,
F11R, COIL, CA1, NPTXR, CHIC2, HES7, GLP1R, MIR657, CHI3L2, C8orf74, IL18BP, CILP2, C1orf52, BMPR2, LOC100128593, AKT2, AKR1B15, TEKTIP1, GSTM3, ARSF, KHNYN, NCF4, MYADML2, HOXB4, DIDO1,
DLEC1, ABCA12, COPA, CYP4F12, MAT2B, CARD10, ATP6V1G2, MIR18A, DNAJC5G, KHDRBS1, STMP1, MIR3917, CDA, COL9A3, ANKRD40CL, CDK6, NCAPD3, IFNGR1, MST1R, LAMB4, CAPRIN1, NR4A3, ANKRD34C, ELAVL4, CPNE5,
GPR157, MIR1205, KCTD10, KANSL1L, BCL2L12, FRRS1, LZTS2, MIR3926-2, MIR578, CMTM6, NDST3, ACTL8, MIR3654, HMX3, HMGXB4, EXOSC3, MIR4479, GPR132, GUSBP4, GNAQ, MIR3197, EXT1, MID2, ATP1A1, ETFDH,
ACCS, LGALS17A, MB21D2, MAGOHB, BORCS6, LOC646862, CNOT3, KRTAP10-4, CAPZB, ANKS3, ANKRD54, HCG25, BRMS1, HAND2, DDX17, AMD1P2, LINC00113, C1QL2, GIMAP2, EMC6, CACNB2, CELA1, LIN54, KCNK13, METTL14,
DCAF13, LRRC37A3, FNIP1, CFAP206, ARHGAP4, PRXL2B, DOCK9, ANKRD29, CSPG4, BAG6, HIKESHI, SLX9, CASD1, MIRLET7B, CSF2RB, LINC00174, DKC1, ALPL, MIR92B, DKK2, ITGA4, ARHGAP26, DCAF12, GFI1B, LOC100133091,
FSTL1, NKD2, FASTKD5, BAGE4, BOLA3-DT, ABTB3, GPR78, EMX1, FXYD5, KLHL6, DDX10, ATP1B3, CNNM2, ANKRD20A11P, NTHL1, ANKRD13B, KCNAB2, CHKB-CPT1B, MIR4453HG, MAN1C1, MIR4491, CD164, NLGN1, IHH, CIB3,
CITED2, NTN1, RPP38-DT, ARAF, MTHFD2L, KRT38, AKR1C1, CYP2B6, NDUFC2-KCTD14, FAM135A, GAREM1, MTG1, MIR4484, CHCHD4, MIR663A, GPX5, ASB9, AFG1L, KLHL38, ING1, MORF4L1, CPED1, GXYLT2, IER5, MADD,
NGEF, BEX5, LOC100505658, GLB1L, ETV2, NIPSNAP2, DIP2C, CD28, NIT2, RIPOR3, BRD2, LOC100128398, FAM204A, H2AC18, CDK2AP2, AIRIM, KCNG3, LOC730101, CCDC169-SOHLH2, NR4A1, FOXO3B, CARNMT1, MIR4681, CEP85L, COQ9,
LEO1, MDFI, COA3, ARHGAP12, JOSD2, EFL1, NR2E1, MLH1, MIR372, MIR4540, NFIB, CLK3, MIR2277, GJC2, MAOB, HSPA12A, CCDC97, NHLH2, NAT2, ADCY4, ERICH4, MAP3K3, MOSMO, DDC, CHRD,
DHX37, GASK1B, HIGD2B, NR0B1, MEA1, ISY1, MRPL19, CFAP73, CMAS, AQP11, ANKRD13A, MIR4531, CCDC70, HOXB5, HCK, CYP24A1, NEFM, BTG4, F13A1, CEP162, KRT8P41, MIR651, L3MBTL4, CRYBB2P1, MARK2,
LOC100507053, ATP2A3, ABHD2, MAGI2, NFATC3, ERF, C4orf33, APOA5, IDH3B, CKMT1B, GP1BB, DKFZp451B082, CRIP1, ECT2, FTSJ1, DUSP23, FAM131A, MIR548B, LOC283683, ACBD3, FLT1, DNAJC11, LRRC32, CCDC181, LSM3,
B4GALNT4, ELN, WHRN, MAN2A1, LOC388942, AARS1, FREM1, MYT1L, KCNK4, FAM120C, LPXN, LONP2, BBS4, MOK, BRME1, CEP89, CAMK2N2, LCP2, ARHGAP20, AAAS, CCDC136, GGT5, ELOVL1, KLK5, AFTPH,
COPB2, FMR1NB, AEBP1, DHRS4, MICAL3, ABHD15, NUB1, MED13, LMNB1, ENPP4, CHURC1, MIR4740, CIZ1, CNPY1, MAFA, CASP9, ID3, MIR4637, HOXC9, CREB5, MIR1206, LINC00596, GSG1L, DRG2, MIR4758,
NDRG2, CCDC124, MAD2L1, ELL3, DNAH2, BRD7, CYP2A13, MIR208B, CYBRD1, CHAC1, MRI1, BCRP3, LYPD1, NOXO1, KCNC1, CCDC177, LOC653653, MYL7, LINC01816, DLX4, SPACA9, FAM89B, LOC401463, GPR75-ASB3, HAT1,
FSD1, LOC93622, KCNN3, CRB3, HENMT1, COPZ1, ERC1, MMS22L, CDK20, KRTAP10-1, FGF10, DTYMK, COL18A1-AS1, ALKBH7, BCL9, NIBAN1, MEST, MAK, ANO5, MIR3661, MRPS17, KRT33B, DAZAP2, CPB2, LOC339166,
BSN-DT, MTFR1L, LOC728819, KLK12, ARMC1, CHRNA5, HDGF, MRPS14, BHMT2, C16orf95, NTAN1, BDNF, DOK6, CLN3, NPAS1, MAGOH, MOB4, GATA2, ABCG4, C22orf46P, CYB561D2, SNORC, DHRS12, CHM, LTBR,
EPHA4, ITPR1, KCND3, MAGEB16, LUC7L3, GNGT2, MIR766, COX15, FAM229B, MYO19, ITM2A, C10orf53, CLPSL1, ATP6V1F, MUC12, GDF6, CBLL1, MILR1, GMEB1, BBX, AP3M1, MRPL45, NRSN2, FSD1L, NPNT,
MIR4451, NUCLEOLIN, FGB, ACSL1, H3P6, HAS2, MRPL28, MAP2K4, ACKR4, APOL4, LCE1D, C3AR1, HSPA14, NCKAP5L, LOC100505716, LINC01549, BBS1, DNLZ, INSR, CPLX2, MARS2, VPS26C, HLA-H, KCNH3, LAMTOR2,
AKAP5, MIR1322, MOB3C, DPH7, CACTIN, MLNR, LRRN1, MLLT1, BEX3, FAM43B, NAT10, BUB1B, FBLN7, FYTTD1, GSTTP2, MAP3K11, RUBCNL, MYO3A, AQP8, MTRF1L, MAFF, N4BP3, CLSTN1, COL7A1, IL24,
ARPC4, KIAA1614, HAUS5, C16orf86, FOXP2, MYBL1, KLHL28, KIF21A, CLUHP3, ATP5PB, ECD, EREG, H3-5, ALDH7A1, TMT1B, GRK6, ANKRD36, MRPL17, NME5, FANCE, LOC730668, GRIPAP1, ERG28, CAPN13, MIR33B,
CILK1, MIR3189, NKAIN3, CENPU, BCL7B, DHDH, MIR149, CEP72, CCL5, BAD, MYCNOS, LIAS, EGFL7, FAM167B, MIGA1, IRS4, ASB7, MAG, KIAA1217, ANKLE2, ARL15, DPY19L2, KLHL13, DEPDC7, NLRP3,
ATG4D, GH2, EDIL3, LOC407835, ANAPC16, GAS2, DCAF4L2, MAP2K5, CACNA1F, GARNL3, DOHH, CAMK2A, H2AC11, DAG1, MIR3689B, NCK1, CLDN1, ARSG, HOXB7, GPER1, OGA, CHDH, MIR31HG, AK5, ARHGAP45,
LHFPL5, CALCRL, CREB3L4, SACK1A, MED29, NACC2, ENC1, MIR126, CABYR, NOL10, CANT1, ATP1A3, GARIN2, DGKA, HSP90AB1, MYL12B, ITPR3, TEPSIN, NME9, MIR4467, CADM3, APOC3, EGFLAM, LY9, ATIC,
DHX8, CIRBP, CCNC, NT5C, LKAAEAR1, MIR519A2, ISLR2, MTSS1, GRM1, GARS1, FUT6, GHR, ANKRD63, EIF1AY, EIF3M, CCDC180, GNPTAB, FBXO7, KCND2, NRTN, LINGO3, FDFT1, LY6D, FAM120B, EML4,
CSF2RA, HLTF, ACADM, CBFB, DLG1, FGFBP1, ATP6V1H, LOC100129931, CCDC24, MRPL23-AS1, GPC3, HAPSTR1, CENPK, AKAP12, BCAS3, ALDOC, ADGRA3, IGSF6, FBXL15, BPIFB6, COPE, HSD17B10, CYB561, HSD17B7P2, MTMR3,
NAA16, ERICH1, DPM2, FBP2, AMT, CCDC198, KIF5C, BUD13, GPR85, EDEM2, FCHSD2, C11orf58, DBH, DLG2, CDKL1, BCR, AHSA1, KRTAP4-3, HCRT, CAMSAP1, HIGD2A, LOC283332, FXYD6, KCNS2, CDC20,
ADRA2C, MZT2B, ADK, MOGAT3, EVI2A, NUDT19, RIPOR2, CFHR5, TRAPPC14, HLX, POPDC1-AS1, MRTFB, DDX12P, DAB2, MAP6, KIF21B, MCPH1, EIF2B4, CBLN3, NOB1, BEND3, IGFBPL1, CD33, CLK4, ESRG,
AGTR1, DNAH3, BTN3A3, CAB39L, ILF2, MATCAP2, C21orf91, LY86, FCGR2A, ECSCR, CSTF1, KLRC4-KLRK1, C15orf62, HILPDA, CERK, CFAP161, LGALS1, CYRIB, ITPK1, GPR20, GDAP1L1, DCUN1D1, AXIN1, BCL7C, ARRDC1,
KCNC2, DLX2, CD6, MIR29A, MAPK3, CEP131, GSC2, ELAPOR1, CRLF1, GLCCI1, NTSR1, CSTF3, ABITRAM, LRRC72, LRRC15, NSMCE2, KRTAP10-7, LINC00323, CLPSL2, DNAJC16, ETFA, LAMA4, CD7, CLPTM1, MIR4767,
MIR620, MED9, MGA, CYP4F29P, FAM50A, DMD, LXN, LOC399815, ADAMTS3, POLR1G, CCBE1, INTS3, CAPN5, MRPS31, GNS, MYH4, FGA, CD52, CFAP90, DLD, POPDC1, BRD10, MPV17, NCBP1, MSL1,
BOK-AS1, KCNV2, HINT3, HECTD2, ATF6, NEXMIF, KIAA0319, LINC02381, IL17RE, CEP170, AHI1-DT, MLC1, GYPC, CLPB, FOSL2, CEBPZ, GRAMD1B, GHITM, MYPOP, CCDC34, AIG1, HNRNPA1P10, LOC388242, MIR1915HG, DIMT1,
MIR1248, IGF2-AS, KRTAP4-6, TMEM250, CREB3L2, ARL2, LOC439994, LMBRD2, ELAPOR2, GPR12, BMX, CHL1, C1orf53, LAS1L, LOC440434, GNG10, LY96, ATP5IF1, FBXO33, GPRIN3, MECOM, CLECL1, CSRNP1, CISH, CREG1,
CNTN3, ABCA9, ADD1, CHAMP1, FGFBP3, FGF7, CD9, FOXL2NB, CNBD1, CD68, COL5A2, NDC1, DRAP1, CEP70, LGALS3BP, COL4A4, CORO1A, GLYCTK, MIA2, FBXL19, CLTA, LOC100132356, MIR200A, HPR, ADAM18,
LRFN2, MDC1, NFATC1, IGSF1, KIAA2013, CXCL3, COX5B, GCFC2, HES3, FGF14-IT1, ARVCF, IRAG1-AS1, DHCR24, CHD7, MPP1, GMPR, LGALS8, ITGB3, CASC3, LANCL2, GBE1, MS4A4A, MED11, KCNN1, EPHA6,
MMP19, MIR3907, NAA40, EGLN2, MIR3650, FGFR1, FGR, CBX3, DMXL2, HARS2, FARS2, NUDT16L1, CIITA, AGGF1, CENPH, LOC728323, ANKS1A, MORN4, IDH3A, CCDC142, GATA3, CHN1, KNCN, CHEK2, LLGL1,
MFF, CMTR2, IRF2BP1, MIR1913, COG3, CXCL16, B3GAT2, CHST3, FNIP2, ABR, FOXI3, DEFB129, EN2, KIZ, ENSA, LINC00114, CNIH3, ANKRD2, NT5DC3, MIR4652, MMGT1, GRINA, ARRB2, AGRN, AP2S1

Link: http://www.ncbi.nlm.nih.gov/gene/4609
